microRNA set: UGGGAUG
Species: Rattus norvegicus
Database: miEAA, miRBase Seed family mature

microRNAs (1):
rno-miR-30b-3p
